Organism: Homo sapiens
Source: miEAA, miRTarBase mature

microRNAs (13):
- hsa-miR-16-5p
- hsa-miR-30a-5p
- hsa-miR-3179
- hsa-miR-3202
- hsa-miR-374b-5p
- hsa-miR-3978
- hsa-miR-4476
- hsa-miR-6085
- hsa-miR-6124
- hsa-miR-6780a-5p
- hsa-miR-6813-5p
- hsa-miR-6873-5p
- hsa-miR-6876-5p

microRNA set: MLLT11
